# MYBL2 22936984 ChIP-ChIP MESCs Mouse

Organism: Mus musculus
Source: Enrichr library ChEA 2022
Set type: target genes near binding peaks of a transcription factor in ChIP experiments
Resource: https://maayanlab.cloud/chea3/

Genes (1419):
Ogt, Bcat2, Plekha3, Ccdc77, Lmx1b, Cdc20, Crtap, Golga7, Hspbap1, Usp37, Tnfaip1, Crlf1, Slc35b2, Grin3b, Mrpl49, Gabarap, Cdc26, Klf7, Hoxa6, Pes1, Rhof, Ints5, Blvrb, Tsc22d2, Six2,
Tmem126b, Col27a1, Hspa9, Ubc, Unk, Morc3, Rad23b, Map2k7, Ndufa6, Rnf26, Runx1, Dpagt1, Nicn1, Ddx28, Rpl37a, Tbl2, Lmln, Cdk8, Ext2, Efna3, Alg3, Becn1, Krt15, Rps9, Slc10a7,
Gsta4, Smc2, Vpreb1a, Kif17, Zic1, Podxl, Sf3b3, Lefty2, Rpl35, Prpf39, Nfatc4, Lhx1, Syf2, Mynn, Fgd1, Dhx35, Rmnd1, Cdk6, Rftn2, Scara5, Mvk, Ucp2, Idh3b, Ube2c, Rab27a,
Rheb, Ndufa7, Prdm16, Meig1, Zfp36l1, Smtnl1, Mgat1, Lrrc8d, Ppp1r9a, M6pr, Paip2, Twf2, B4galt6, Usp2, Emp3, Ppp1r11, Scp2, Rnf111, Mzf1, Tm7sf2, Sfrp1, Mycn, Gtpbp3, Col16a1, Mfrp,
Aco2, Hsd17b1, Arid5b, Ntng1, Chsy1, Ndufs6, Phactr1, Pisd, Ect2, Cldn14, Cand2, H6pd, Ddx19b, Tsr2, Enoph1, Stra8, Nucleolin, Ran, Arl2, Rpl7l1, Rlbp1, Wdr47, Slc12a9, Fbxl18, Tuba1b,
Afmid, Rap2a, Acsl5, Incenp, Akap12, Trib1, Mrpl51, Clptm1, Spp1, Zic5, Brd8, Paox, Cep68, Smyd1, Hoxa2, Ube2l6, Cnn2, Insig1, Rps14, Gnb3, Nek8, Ccnl2, Dpf2, Txnip, Cdca3,
Tmem161b, Cntd1, Atg16l1, Exosc5, Llgl1, Mcoln1, Pcna, Clk4, Mrpl41, Phactr4, Aste1, Zfp57, Fbxo43, Nfe2l3, Ahsa1, Lenep, E2f7, Jph2, Hsp90ab1, Smc6, Tm7sf3, Arl5c, Hoxd10, Mettl3, Mylip,
Mpl, Mcl1, Oip5, Dip2b, Trappc4, Pycr2, Hs3st6, Pde4a, Gtf2a1, Rpl23a, Baz1b, Mfsd8, Kif3b, Fth1, Ppp1r10, Ssbp1, Eif2ak1, Pak4, Lrp1, Pcdhgb2, Thsd1, Ung, Nol11, Sema4b, Vdac1,
Rab5a, Cdkl3, Wnk4, Tk1, Cenpl, Slc9a8, Trim68, Arl6ip1, Cep57, Fuz, Mrps30, Actr2, Hmbs, Sertad3, Cnbp, Eed, Rnf4, Usp6nl, Gpr162, Foxb1, Bcl6, Ttc9b, Crebl2, Casp3, Nup160,
Akap1, Sall2, Rab33a, Mrpl39, Nfkbiz, Tsga10, Pdxdc1, Hoxd11, Mboat1, Sugt1, Pcnp, Ddx24, Gnl3l, Lage3, Dnajb13, Slc17a7, Kif18a, Nusap1, Sf3a1, Mafb, Hdgf, Map4k4, Arid3b, Fancg, Mdc1,
Slc4a9, Sptlc2, Pdcd5, Prdm14, Prpf3, Rai14, Iqcc, Eomes, Helb, Cops6, Exosc10, Pias4, Son, Gli1, Rpl23, Eef1g, Aggf1, Ifitm3, Mon2, Tfb1m, Krcc1, Tdp1, Best1, Cdc42ep4, Stc2,
Mrpl45, Cltc, Abt1, Phf20, Rbmx, Trnt1, Ppia, Zfyve26, Kcna7, Wwox, Kcnk6, Rps25, Mrps21, Gstp1, Vps36, Hs3st2, Foxm1, Anxa11, Rps23, Mapkbp1, Det1, Usp10, Pcgf2, Nfkbie, Top2a,
Mllt11, Sult2b1, Lrriq1, Ghrl, Zcwpw1, Aif1, Ndc80, Sec23ip, Mov10l1, Cenph, Tmc2, Vcp, Kif20a, Hint1, Tyw2, Fubp3, Amh, Tigd3, Ruvbl1, Med25, Baz2a, Kcnab3, Eif4a2, Kcnrg, Cpt1a,
Jsrp1, Mto1, Adipor2, Lhx5, Entpd3, Mat2a, Sim1, Sez6l2, Lama1, Rbm3, Plk1, Ep300, Dll3, Bckdha, Apobec2, Wee1, Hormad2, Plcd4, Zbtb7b, Ptch1, Arih1, Kif11, Nudt19, Snrpg, Ccnd3,
Zfp42, Cachd1, Plekhg3, Dbf4, Syngap1, Arl6ip5, Hspa1a, Tnnc2, Cops7a, Frg1, Lrrc40, Ube2m, Rpl3, Nkx2-2, Arf6, Foxp3, Tut1, Sac3d1, Zscan10, Idh1, Ap2a1, Rpl34, Bag1, Aatk, Gla,
Mog, Moap1, Mxd4, Sp1, Trim7, Elf1, Aff1, Strn4, Aifm1, Ogn, Paip2b, Sycp3, Ptges2, Racgap1, Pcdhga5, Zbtb11, Tnpo2, Chd7, Gabpb2, Aurkaip1, Synpo2l, Dppa2, Nkx2-3, Skap2, Tfdp1,
Zdhhc4, Ifitm2, Dnaja1, Gart, Usp28, Ctxn1, Supt6, Styk1, Slc32a1, Meis1, Bin1, Myo5a, Abcg2, Trib3, Hmmr, Cdk7, Cln5, Fkbp10, Timm17b, Rnf31, Hmgb2, Pdcd7, Pla2g6, Cntrob, Kcnj10,
Nr5a1, Cit, Nipbl, Mrpl24, Syt7, Il1a, Madd, Pcdhgb5, Spin1, Syngr1, Mgrn1, Zdhhc5, Gcnt2, Ankrd17, Dclre1c, Psmd12, Pck2, Pus3, Xpo5, Cbx5, Gtf2f2, Hsd17b6, Cog4, Fzr1, Soat2,
Arhgap12, Glg1, Asxl1, Cul4b, Troap, Igh, Pkd1l3, Npas2, Snn, Ddb2, Pdlim2, Nek11, Taf9, Dmrt2, Igf2bp1, Nudt9, Upb1, Tmem177, Hemk2, Dhrs3, Khdrbs1, Chaf1b, Fgf11, Btk, Usp1,
Fkbp2, Abcf3, Sfmbt2, Dnajc7, Phf5a, Plxna3, Sesn3, Sfi1, Kctd11, Elavl1, Rbm39, Gclm, Hes7, Mov10, Mrpl18, Ppp2r3c, Fkbp7, Pde8a, Kcnj4, Arih2, Smc5, Dsp, Dapk3, Igk, Srm,
Tlcd1, Lamb2, Mrps18b, Nudcd3, Nsun4, Kcnj2, Iqce, Lrrc2, Trim45, Rnf6, Rsu1, Ptcra, Sorbs3, Chmp2a, Katnal2, Zeb2, Nucks1, Spint2, Pxn, Birc2, Tusc2, Alg13, Unc13d, Dohh, Ssbp3,
Nup107, Hspd1, Glis3, Mars2, Mtf2, Phkg2, Mobp, Gab1, Axin2, Zfand2b, Anxa5, Arpc5l, Cul5, Trim41, Dnttip1, Pou4f2, Mpnd, Dnaja2, Pomt1, Ipo7, Bnip3l, Lrrc58, Ift52, Txndc12, Rpusd2,
Rbms2, Nono, Zic4, Sass6, Fbxw2, Hspe1, Svil, Tsc22d1, Tm9sf2, Tgif1, Ggcx, Matr3, Cdc23, Usp31, Ythdc2, Sae1, Mmachc, Prdx6, Ccdc106, Set, Cks1b, Sall1, Slc23a3, Birc6, Ncln,
Dusp12, Fbxo16, Hes1, Esx1, Rbm15, Cstf1, Wdr74, Tm9sf4, Pcdhga4, Stab1, Stim1, Fnbp4, Dnajb6, Bub1b, Arhgap9, Six3, Dars2, Ccdc6, Lmnb2, Tspan9, Rap2b, Sntb2, Ttr, Dis3, Slc10a3,
Alkbh2, Sec23a, Nodal, Lyrm7, Poln, Pold2, Dbi, Lmbr1, Chrna9, Cdk2ap1, Clcc1, Tpi1, Pcdhgb4, Xrn2, Rps11, Rangap1, Ccnb3, Morf4l2, Cetn3, Nr2f1, Taf12, Gtpbp10, Secisbp2, Dhx36, Dnmt3a,
Slc38a2, Ranbp9, Hspa8, Bcl7b, Cops5, Yipf6, Lrfn5, Stoml1, Sertad2, Nxt1, Impa2, Eef1a1, Otx2, Mpdu1, Tmem107, Osbpl5, Pax2, Pa2g4, Decr1, Ttc9c, Pcdhgb7, Hdac2, Ttc27, Tbc1d8, Tmem50a,
Ints3, Arl6ip6, Usp16, Chordc1, Npb, Nde1, Psma2, Hoxa9, Ccng1, Panx3, Nnat, Apbb2, Ppp1r14a, Kif22, Acat1, Cks2, Zpbp2, Pcdhga6, Rpl14, Efna5, Acin1, Pcdh19, Ramp2, Axl, Myo1c,
Cadm4, Zdhhc18, Polh, Dennd1b, Pdcd11, Pcdhga8, Rfx5, Calu, Pcdh10, Ints10, Fancm, Lta4h, Parp1, Trim28, Ube2b, Lasp1, Slc25a40, Upf3b, Bcl11a, Nudcd2, Cenpp, Pcdhgb6, Cct6b, Foxn2, Btf3l4,
Neurod1, Tbrg4, Cpsf3, Rab8a, Wdr82, Snrpd3, Adamts10, Rassf3, Gata6, Cited2, Ier5, Smc4, Txndc11, Arid1a, Zbed4, Lbr, Il23a, Sin3a, Tmem59l, Rbm25, Pex12, Rrm2, Eapp, Fgd3, Fem1c,
Wdr70, Sec13, Usp3, Rhoa, Polr3gl, Rad1, Abce1, Suclg1, Dgka, Acp2, Rpl13a, Liph, Kcnd3, Rabepk, Pcdhga9, Phf23, Cep76, Ppp2r2a, Sos1, Naga, Nxph4, Fnta, Ubap2l, Spred2, Plaa,
Anapc5, Emx2, Golga1, Npm1, Gstt2, Tmem39a, Cbx4, Tmpo, Rpl8, Ern2, Uhrf2, Cnot6l, Atp6v0d1, Zc3h10, Trim13, Abca1, Ffar3, Dkk1, Ints4, Eif4enif1, Snx11, Kcnk9, Lag3, Trit1, Lsm2,
Pde6a, Barhl1, Nkiras2, Uck2, Caprin1, Ptms, Hyal1, Ubp1, Acadvl, Syvn1, Rps21, Efnb3, Nat10, Txlna, G3bp2, Fzd5, Ndor1, Mga, Top3b, Ppcdc, Nuf2, Cenpe, Hemk1, Rad17, Cox6b2,
Anapc11, Ap2b1, Sf3b1, Rbpj, Sdf2, Senp3, Rnase4, Ccr4, Rps28, Wdr37, Brd4, Zmiz2, Hsp90b1, Elovl1, Seh1l, Sez6, Mtmr12, Pdlim1, Dmrta2, Smg5, Shmt1, C1ql4, Spsb1, Ifitm1, Hoxd13,
Pcdhga1, Uncx, Neto1, Jam2, Enpp3, Gata3, Phc1, Parp6, Fgf18, Dera, Hyal2, Epm2aip1, Wdr4, Stk38, Tox4, Ptpn11, Prr11, Hoxa7, Kntc1, Igfbp6, Slc39a2, Slc44a1, Senp1, Ccnb2, Cbx3,
Cnot4, Rsrc2, Kif15, Igfbp2, Vps25, Foxa2, Bcar1, Fkbp14, Lifr, Nab2, Reep3, Atp13a1, Pdgfc, Psma3, Chd4, Rps8, Cd68, Gtse1, Usp33, Dync1li1, Sephs1, Npas3, Chfr, Tmem168, Cd4,
Psmb3, Ccnb1, Eid2, Il17rd, Slc39a5, Nup85, Acsbg2, Nid2, Tesk2, Dnajc14, Gzf1, Mat2b, Ubap1, Tmc4, Parp4, Hsd17b14, Klhdc4, Ap2m1, Pcdhga7, Terf1, Rdh11, Gal3st4, Iscu, Tnks2, Plxdc1,
Carf, Pnldc1, Gmfb, Sim2, Recql, Atp6v0a2, Ube2l3, Kctd9, Psmd5, Smarcd2, Abcc4, Vps33b, Vegfb, Flii, Esr2, Pebp1, Klf5, Pms2, Mcm7, Hmx2, Cox4i1, Grb7, Nxt2, Paqr5, Rfc4,
Fancd2, Psmc1, Dnajc4, Slc34a3, Atp6v1a, Mkrn1, Zmym1, Rrm1, Ythdf3, Traf7, Rbm27, Rfwd3, Prc1, Acp6, Morc1, Aard, Csde1, L1td1, Eif4a1, Gpx1, Rasa4, Kif2c, Cdk5rap2, Ncapd2, Dmtf1,
Pnpla7, Mybphl, Pax6, Kcnk13, Kazald1, Alg14, Slitrk5, Lig3, Cmtm6, Mybl2, Dnajb14, Nfatc3, Sart3, Ttc19, Pcdhga2, Pirb, Trip6, Nutf2, Ilf3, Rps24, Znhit2, Epor, Mest, Arl6, Trdmt1,
Aftph, Rps19, Nfe2, Snrpa, Irf2, Pef1, Crk, Imp3, Gdpd1, Atf7ip, Zfpm2, Cnot10, Zmiz1, Shb, Cbfa2t2, Serf2, Parp9, Cdca2, Gpbp1l1, Tpx2, Blcap, Rpl35a, Casp8ap2, Atad3a, Rcc1,
Chmp5, Tmem102, Prpf4b, Ppm1d, Hsp90aa1, Zfhx2, Atf1, Dbnl, Bdnf, Gcm1, Nt5dc2, Pim1, Dennd2c, Tpm4, Siae, Hoxd12, Tulp3, Fbxo8, Dido1, Rnaseh1, Nrf1, Lin7b, Rps26, Cdc25c, Cuta,
Caprin2, Fkrp, Sh3gl1, Tmem59, Nr1h3, Timm44, Hat1, Slc35e1, Rab34, Myo9a, Grhl2, Rif1, Flot1, Tmem69, Agrp, Tbrg1, Nsmaf, Sf3a2, Dhx9, Inhbe, Abcb6, Enah, Zmym3, Cenpt, Vps37d,
Slc25a45, Rpl41, Hormad1, Gemin4, Slc38a4, Ckap2l, Sema6a, Mtpn, Cables2, Rdm1, Prpsap1, Hif3a, Mmab, Spsb2, Tmem87a, Mcm3, Tcp1, Ap1s1, Flrt3, Pigm, Mdm4, Gna15, Xkr5, Arpc2, Ormdl2,
Cspp1, Ccnd1, Herc1, Gemin6, Rpl24, Sox12, Tmem41b, Kcnip2, Naglu, Ganc, Gtf2b, Coasy, Nup155, Odf2l, Ptcd3, Cd79a, Ccnl1, Arrdc3, Camk2n2, Ctss, Runx2, Atf6, Apoc1, Psmb2, Galk1,
Brd2, Caps2, Hoxd9, Krt19, Gadd45b, Pcdhga3, Fau, Polr3a, Calm2, Polr2g, Cdca8, Apoe, Anln, Prkag1, Usp30, Golt1b, Strap, Isg20l2, Hells, Ywhag, Tmed2, Sox2, Ift80, Pdcl, Aurkb,
Auts2, Pml, Slc7a3, Insm1, Mlh1, Vwa1, Mtss1, Mllt10, Cox5a, Tsen34, Tcf4, Prpf40a, Spred1, Atg7, Perp, Cox7a2, Dixdc1, Prdx1, Aqr, Qrich2, Tshz2, Aloxe3, Zfp36, Slc25a1, Actr3,
Pitpnc1, Bcas2, Tmem79, Katna1, Phf1, Psen1, Tspan31, Gnas, Siah2, Dnajc10, Frat1, Slc29a1, Vps29, Barhl2, Pcdhga10, Id1, Slc26a2, Psma5, Hbegf, Rc3h2, Acyp1, Plagl1, Cast, Nfya, Zfp28,
Hip1r, Zmat3, Capza1, Pif1, Thap11, Gsg1, Map3k10, Cbll1, Trim23, Flad1, Pcdhga11, Psrc1, Spry2, Abcb5, Ntrk2, Nfx1, Hspa1l, Arhgap19, Mitd1, Mlh3, Slc10a1, Ubl3, Actb, Glod4, Cubn,
Inpp5f, Commd5, Pgs1, Tnpo1, Tmem131, Pfas, Spast, Kpna1, Pcsk1n, Serping1, Actr10, Arhgap11a, Adam23, Celsr2, Dhodh, Max, Smpd4, Asf1b, Pank2, Foxd3, Kdg4, Adrb3, Fkbp3, Ibtk, Tiprl,
Pde4c, Ctnna3, Klf9, Fbxl22, Anp32e, Lonrf3, Manbal, Ppp1r9b, Taf6l, Polr2k, Setx, Tmem67, Rpp14, Mlx, Alx3, Scamp1, Pnpla6, Mdn1, Snx2, Il6st, Acoxl, Nr2e1, Ociad1, Tomm40, Rnf41,
Apoc2, Ppp1r3f, Ppm1m, Psmc3ip, Ncaph2, Ptpn3, Tmem97, Tex11, Rtkn, Uimc1, Klf6, Chrnb1, Usp4, Wdr13, Timm9, Dnm1l, Ap3s2, Ndel1, Ubb, Adat1, Nanog, Rab26, Echs1, Eras, Tuba1a,
Fbxo15, Slc25a15, Msx1, Bcl2, Stmn2, Tbl1xr1, Otud6b, Pbrm1, Smndc1, Lcn2, Dppa4, Wnk1, Shc1, Trappc1, Cct3, Ikzf4, Hoxa3, Sox15, Hdac6, Mettl4, Ptp4a1, Tmed10, Wsb2, Aurka, Tnik,
Mid1ip1, Sfn, Eef2, Tmem143, Luzp1, Dvl2, Ccdc14, Ivns1abp, Ppp1r14b, Nat14, Rpl39, Cdc50a, Maz, Procr, Cd22, Epha2, Kdelr3, Ikzf3, Med19, Cripto, Snapc2, Itgb1bp1, Nmral1, Usp5, Lrp5,
Lbx1, Arx, Man1b1, Srgap2, Prpf4, Pex13, Phf12, Atp11b, Jarid2, Utf1, Pax5, Tmem43, Cdyl, Kif23, Scamp5, Ganab, Zdhhc20, Mrpl36, Iqcg, Mnt, Stat6, Plekhg2, Clp1, Cbx7, Snx15,
Ccdc28b, Ucp3, Dctn5, Trim2, Has2, Tubb2b, Acss2, Stard4, Skp2, Fgr, Wbp2, Emx1, Crbn, Tle3, Anapc10, Sp9, Selenbp1, Arhgef17, Ffar1, Galnt4, Kndc1, Dtwd1, Ahdc1, Cbx1, Taf13,
Cntnap2, Nfs1, Polr2j, Spc25, Bdh2, Pcdhgb1, Ddx3y, Wdr12, Zfr, Ezh2, Srfbp1, Slc30a6, Eps15, Zcchc8, Aebp1, Cct5, Tbx1, Zic2, Kctd13, Sec24c, Rassf1, Pno1, Rps12, Bub3, Lmbrd2,
Chchd4, Foxc1, Pcbp1, Lhx8, Bcl2l11, Nedd4, Mif, Mlc1, Rpl36a, Prim1, Pygo2, Sfpq, Marcks, Rpl31, Lhx9, Ddx21, Pola2, Ift20, Kpna2

Study: PMID:22936984
